Set: CD1D
Organism: Homo sapiens
Source: Harmonizome dataset MSigDB Cancer Gene Co-expression Modules
Set type: co-expressed gene
Association: gene-gene associations by co-expression of genes across collections of microarray samples
Measurement: gene expression by microarray or RNA-seq
CD1d molecule. This gene encodes a divergent member of the CD1 family of transmembrane glycoproteins, which are structurally related to the major histocompatibility complex (MHC) proteins and form heterodimers with beta-2-microglobulin. The CD1 proteins mediate the presentation of primarily lipid and glycolipid antigens of self or microbial origin to T cells. The human genome contains five CD1 family genes organized in a cluster on chromosome 1. The CD1 family members are thought to differ in their cellular localization and specificity for particular lipid ligands. The protein encoded by this gene localizes to late endosomes and lysosomes via a tyrosine-based motif in the cytoplasmic tail. [provided by RefSeq, Jul 2008] (NCBI Entrez Gene Database, 912)
Link: http://www.broadinstitute.org/gsea/msigdb/cards/GNF2_CD1D

Genes (45):
- IGSF6 (immunoglobulin superfamily member 6)
- CD302 (CD302 molecule)
- LILRA6 (leukocyte immunoglobulin like receptor A6)
- TYROBP (transmembrane immune signaling adaptor TYROBP)
- VNN1 (vanin 1)
- STX11 (syntaxin 11)
- CPVL (carboxypeptidase vitellogenic like)
- TNFRSF1B (TNF receptor superfamily member 1B)
- SLC7A7 (solute carrier family 7 member 7)
- ADA2 (adenosine deaminase 2)
- DUSP1 (dual specificity phosphatase 1)
- CPPED1 (calcineurin like phosphoesterase domain containing 1)
- CASP1 (caspase 1)
- FGL2 (fibrinogen like 2)
- LILRA1 (leukocyte immunoglobulin like receptor A1)
- FOS (Fos proto-oncogene, AP-1 transcription factor subunit)
- RNF130 (ring finger protein 130)
- CYBB (cytochrome b-245 beta chain)
- MS4A6A (membrane spanning 4-domains A6A)
- CLEC4A (C-type lectin domain family 4 member A)
- PSAP (prosaposin)
- CD86 (CD86 molecule)
- LILRB3 (leukocyte immunoglobulin like receptor B3)
- CD1D (CD1d molecule)
- PLBD1 (phospholipase B domain containing 1)
- CTSS (cathepsin S)
- HCK (HCK proto-oncogene, Src family tyrosine kinase)
- AP1S2 (adaptor related protein complex 1 subunit sigma 2)
- COTL1 (coactosin like F-actin binding protein 1)
- AIF1 (allograft inflammatory factor 1)
- LILRB2 (leukocyte immunoglobulin like receptor B2)
- TLR2 (toll like receptor 2)
- RGS2 (regulator of G protein signaling 2)
- TNFAIP2 (TNF alpha induced protein 2)
- MAFB (MAF bZIP transcription factor B)
- NOD2 (nucleotide binding oligomerization domain containing 2)
- CFP (complement factor properdin)
- FCN1 (ficolin 1)
- CD33 (CD33 molecule)
- HK3 (hexokinase 3)
- TYMP (thymidine phosphorylase)
- TBXAS1 (thromboxane A synthase 1)
- CD14 (CD14 molecule)
- LILRA3 (leukocyte immunoglobulin like receptor A3)
- PYCARD (PYD and CARD domain containing)
